# N-terminal protein myristoylation

Organism: Homo sapiens
Source: Gene Ontology annotations
Aspect: biological process
Evidence codes: ISS sequence or structural similarity; TAS traceable author statement

The covalent attachment of a myristoyl group to the N-terminal amino acid residue of a protein.

Genes annotated directly (3):
- PPM1A (protein phosphatase, Mg2+/Mn2+ dependent 1A): involved in, ISS
- NMT1 (N-myristoyltransferase 1): involved in, TAS
- PPM1B (protein phosphatase, Mg2+/Mn2+ dependent 1B): involved in, ISS

Further genes annotated to more specific terms (1):
- NMT2 (N-myristoyltransferase 2)

Identifier: GO:0006499
Parent terms: is a N-terminal protein lipidation; is a protein myristoylation
Child terms with annotated genes: N-terminal peptidyl-glycine N-myristoylation (2)
